# inferior vagus ganglion

Organism: Mus musculus
Source: Alliance of Genome Resources curated wild-type expression
Aspect: anatomical structure

Genes expressed here (63):
- Alk (anaplastic lymphoma kinase): (TS22, RNA in situ) PMID:16458083; (TS19, RNA in situ) PMID:16458083; 2 more
- Atp6v1c1 (ATPase, H+ transporting, lysosomal V1 subunit C1): (TS23, RNA in situ) PMID:21267068
- Cntn2 (contactin 2): (TS21, immunohistochemistry) PMID:8089271
- Csdc2 (cold shock domain containing C2, RNA binding): (TS23, RNA in situ) PMID:21267068
- Dnajb5 (DnaJ heat shock protein family (Hsp40) member B5): (TS23, RNA in situ) PMID:21267068
- Fabp7 (fatty acid binding protein 7, brain): (TS20, immunohistochemistry) PMID:11156606
- Fhod3 (formin homology 2 domain containing 3): (TS23, RNA in situ) PMID:21267068
- Foxs1 (forkhead box S1): (TS19, knock-in reporter) PMID:15872002
- Gap43 (growth associated protein 43): (TS19, immunohistochemistry) PMID:12106019; (TS21, immunohistochemistry) PMID:12106019; 2 more
- Hoxb3 (homeobox B3): (TS20, RNA in situ) PMID:1582411
- Hoxb4 (homeobox B4): (TS20, RNA in situ) PMID:2463210
- Hoxb5 (homeobox B5): (TS20, RNA in situ) PMID:2458220
- Hoxb6 (homeobox B6): (TS19, RNA in situ) PMID:8104549
- Isl1 (ISL1 transcription factor, LIM/homeodomain): (TS20, immunohistochemistry) PMID:22102600
- Kdm5b (lysine demethylase 5B): (TS22, RNA in situ) PMID:14516692
- Lbx2 (ladybird homeobox 2): (TS19, RNA in situ) PMID:11386758
- Lypd1 (Ly6/Plaur domain containing 1): (TS23, RNA in situ) PMID:21267068
- Map3k12 (mitogen-activated protein kinase kinase kinase 12): (TS22, immunohistochemistry) PMID:15749080
- Map6 (microtubule-associated protein 6): (TS23, RNA in situ) PMID:21267068
- Msmo1 (methylsterol monoxygenase 1): (TS23, RNA in situ) PMID:21267068
- Ncam1 (neural cell adhesion molecule 1): (TS21, RNA in situ) PMID:7910552
- Nefm (neurofilament, medium polypeptide): (TS19, immunohistochemistry) PMID:8139657; (TS18, immunohistochemistry) PMID:15162501
- Negr1 (neuronal growth regulator 1): (TS20, RNA in situ) PMID:39349721
- Nhlrc2 (NHL repeat containing 2): (TS23, RNA in situ) PMID:21267068
- Npy2r (neuropeptide Y receptor Y2): (TS28, RNA in situ) PMID:9722158
- Ntmt1 (N-terminal Xaa-Pro-Lys N-methyltransferase 1): (TS20, RNA in situ) PMID:39349721
- Ntmt2 (N-terminal Xaa-Pro-Lys N-methyltransferase 2): (TS20, RNA in situ) PMID:39349721
- Ntn3 (netrin 3): (TS20, RNA in situ) PMID:10366627
- P2rx3 (purinergic receptor P2X, ligand-gated ion channel, 3): (TS22, immunohistochemistry) PMID:12351197
- Panx1 (pannexin 1): (TS19, RNA in situ) PMID:26453396
- Phox2a (paired-like homeobox 2a): (TS21, RNA in situ) PMID:7910552
- Phox2b (paired-like homeobox 2b): (TS20, immunohistochemistry) PMID:22102600; (TS18, immunohistochemistry) PMID:22102600
- Plxna3 (plexin A3): (TS24, RNA in situ) PMID:11241833
- Plxna4 (plexin A4): (TS24, RNA in situ) PMID:12591607
- Prox2 (prospero homeobox 2): (TS21, RNA in situ) PMID:18652815
- Ptpn23 (protein tyrosine phosphatase, non-receptor type 23): (TS24, knock-in reporter) PMID:19378249
- Ptpra (protein tyrosine phosphatase receptor type A): (TS23, RNA in situ) PMID:8887319
- Reg3b (regenerating islet-derived 3 beta): (TS26, RNA in situ) PMID:21681751
- Ret (ret proto-oncogene): (TS21, RNA in situ) PMID:8306871; (TS22, RNA in situ) PMID:8306871; 1 more
- Robo1 (roundabout guidance receptor 1): (TS23, immunohistochemistry) PMID:23161783; (TS27, RT-PCR) PMID:23161783; 7 more
- Robo2 (roundabout guidance receptor 2): (TS23, RT-PCR) PMID:23161783; (TS28, RT-PCR) PMID:23161783; 4 more
- Rtn4r (reticulon 4 receptor): (TS21, RNA in situ) PMID:14664809
- Rtn4rl1 (reticulon 4 receptor-like 1): (TS21, RNA in situ) PMID:14664809
- Rtn4rl2 (reticulon 4 receptor-like 2): (TS21, RNA in situ) PMID:14664809
- Rxrg (retinoid X receptor gamma): (TS22, RNA in situ) PMID:9682978
- Sema4g (sema domain, immunoglobulin domain (Ig), transmembrane domain (TM) and short cytoplasmic domain, (semaphorin) 4G): (TS22, RNA in situ) PMID:10495281
- Six4 (sine oculis-related homeobox 4): (TS21, immunohistochemistry) PMID:9551859; (TS19, immunohistochemistry) PMID:9551859; 1 more
- Snca (synuclein, alpha): (TS22, immunohistochemistry) PMID:20079841; (TS21, immunohistochemistry) PMID:20079841
- St6galnac5 (ST6 (alpha-N-acetyl-neuraminyl-2,3-beta-galactosyl-1,3)-N-acetylgalactosaminide alpha-2,6-sialyltransferase 5): (TS23, RNA in situ) PMID:21267068
- Tfap2a (transcription factor AP-2, alpha): (TS21, RNA in situ) PMID:7555706; (TS19, RNA in situ) PMID:1989904
- Tfap2b (transcription factor AP-2 beta): (TS21, RNA in situ) PMID:7555706
- Tmeff2 (transmembrane protein with EGF-like and two follistatin-like domains 2): (TS23, RNA in situ) PMID:21267068
- Tnfrsf11a (tumor necrosis factor receptor superfamily, member 11a, NFKB activator): (TS23, RT-PCR) PMID:23303310; (TS26, RT-PCR) PMID:23303310; 2 more
- Trib2 (tribbles pseudokinase 2): (TS22, knock-in reporter) PMID:18593568
- Trpm2 (transient receptor potential cation channel, subfamily M, member 2): (TS20, RT-PCR) PMID:19850157; (TS26, RT-PCR) PMID:19850157; 1 more
- Trpm3 (transient receptor potential cation channel, subfamily M, member 3): (TS20, RT-PCR) PMID:19850157; (TS26, RT-PCR) PMID:19850157; 1 more
- Trpm4 (transient receptor potential cation channel, subfamily M, member 4): (TS22, RT-PCR) PMID:19850157; (TS26, RT-PCR) PMID:19850157; 1 more
- Trpm5 (transient receptor potential cation channel, subfamily M, member 5): (TS20, RT-PCR) PMID:19850157; (TS26, RT-PCR) PMID:19850157; 1 more
- Trpm6 (transient receptor potential cation channel, subfamily M, member 6): (TS22, RT-PCR) PMID:19850157; (TS20, RT-PCR) PMID:19850157; 1 more
- Trpm7 (transient receptor potential cation channel, subfamily M, member 7): (TS20, RT-PCR) PMID:19850157; (TS22, RT-PCR) PMID:19850157; 1 more
- Trpm8 (transient receptor potential cation channel, subfamily M, member 8): (TS22, RT-PCR) PMID:19850157; (TS26, RT-PCR) PMID:19850157; 1 more
- Tubb3 (tubulin, beta 3 class III): (TS26, immunohistochemistry) PMID:10762311; (TS22, immunohistochemistry) PMID:10762311
- Zdhhc2 (zinc finger, DHHC domain containing 2): (TS23, RNA in situ) PMID:21267068

Identifier: EMAPA:17155
Parent terms: is a vagus ganglion
